Phenotype: abnormal cochlear endolymph ionic homeostasis
Species: Mus musculus
Database: Mouse Genome Informatics, Mammalian Phenotype annotations of single-gene genotypes
Description: anomaly in the state of equilibrium in the cochlear endolymph with respect to charged molecules; cochlear endolymph is not only an unusual extracellular fluid for its high potassium ion and low sodium ion concentration but also for its low calcium ion concentration, high HCO3- concentration and low protein content
Identifier: MP:0006403
Parent terms: is a abnormal endocochlear potential

Genes whose perturbation gives this phenotype (5):
- Atp6v1b1 (ATPase, H+ transporting, lysosomal V1 subunit B1): Atp6v1b1<vtx>/Atp6v1b1<vtx> PMID:28934385
- Cachd1 (cache domain containing 1): Cachd1<em1Kjn>/Cachd1<em1Kjn> PMID:34388681
- Gjb6 (gap junction protein, beta 6): Gjb6<tm1Kwi>/Gjb6<tm1Kwi> PMID:12490528
- Kcnj10 (potassium inwardly-rectifying channel, subfamily J, member 10): Kcnj10<tm1Lst>/Kcnj10<tm1Lst> PMID:11788352
- Slc26a4 (solute carrier family 26, member 4): Slc26a4<tm1Egr>/Slc26a4<tm1Egr> PMID:17299139
